Cancer of intrathoracic organs
Homo sapiens, Enrichr library PheWeb 2019

Set type: genes mapped to variants associated with a trait
Resource: http://pheweb.sph.umich.edu/

Genes (13):
PSTPIP2, MIR3667HG, MAGEB2, TARS1, MYOF, NAF1, MOB3B, ARK2N, MLPH, PIGL, SARAF, SIGLEC15, EPG5
